Structure: P1
Species: Caenorhabditis elegans
Database: WormBase anatomy annotations
Description: The first (count from anterior-most) of twelve postembryonic blast cells for ventral cord motorneurons, ventral hypodermis, vulva, male preanal ganglion; ventral hypodermis in L1.
Identifier: WBbt:0006770
Synonyms: P1 post-embryonic blast cell
Parent terms: is a ventral cord blast cell

Genes expressed here (35):
- apr-1 (Adenomatous polyposis coli protein;Adenomatous polyposis coli protein-related protein 1): WBPaper00003991
- ceh-20 (Homeobox protein ceh-20): WBPaper00025016
- cul-2 (Cullin-2): WBPaper00003829
- cye-1 (G1/S-specific cyclin-E): WBPaper00005708
- daf-12 (Nuclear hormone receptor HR3;Nuclear hormone receptor family member daf-12): WBPaper00004181
- daf-3 (Smad protein daf-3): WBPaper00002915
- dpy-19 (C-mannosyltransferase dpy-19): WBPaper00004437
- dpy-7 (Cuticle collagen dpy-7): WBPaper00002736
- egl-18 (Putative transcription factor egl-18): WBPaper00006429
- elt-3 (Transcription factor elt-3): WBPaper00003515
- ets-4 (Transcription factor ets-4): WBPaper00004512
- hbl-1 (C2H2-type domain-containing protein;Hunchback-like protein): WBPaper00003392; WBPaper00005909
- hlh-3 (Helix-loop-helix protein 3): WBPaper00031977
- let-502 (Rho-associated protein kinase let-502): WBPaper00003517
- let-70 (Ubiquitin-conjugating enzyme E2 2): WBPaper00002501
- lin-14 (Protein lin-14): WBPaper00001137; WBPaper00001468
- lin-39 (Homeobox protein lin-39): WBPaper00027035
- lpr-1 (Lipocalin domain-containing protein;Lipocln_cytosolic_FA-bd_dom domain-containing protein): WBPaper00032973
- mab-5 (Homeobox protein mab-5): uncertain, WBPaper00001639
- mcm-4 (DNA replication licensing factor mcm-4): WBPaper00037904
- mel-11 (cGMP-dependent protein kinase interacting domain-containing protein): WBPaper00003517
- mig-15 (Serine/threonine-protein kinase mig-15): uncertain, WBPaper00032247
- nhr-25 (Nuclear hormone receptor family member nhr-25): WBPaper00004124
- nhr-40 (Nuclear hormone receptor family member nhr-40): WBPaper00028428
- pax-3 (Paired box protein 3 homolog): WBPaper00049356
- plx-1 (Sema domain-containing protein): WBPaper00005257
- psa-3 (Transcriptional coregulator psa-3): WBPaper00027741
- qua-1 (Protein qua-1): WBPaper00027129
- ref-2 (Zinc finger transcription factor ref-2): WBPaper00005355; WBPaper00029055; WBPaper00042262 | uncertain, WBPaper00033076
- unc-40 (Netrin receptor unc-40): WBPaper00002571
- unc-6 (Netrin unc-6): WBPaper00002378; WBPaper00036072
- unc-73 (CRAL-TRIO domain-containing protein;DH domain-containing protein;Rho guanine nucleotide exchange factor 26;Triple functional domain protein): WBPaper00003027; WBPaper00026785
- unc-83 (KASH domain-containing protein;Nuclear migration protein unc-83): WBPaper00005053
- vab-15 (Homeobox protein vab-15): WBPaper00004685
- wrt-8 (Warthog protein 8 N-product): WBPaper00003717
